Gene set: Epithelial Cell Lung Human
Species: Homo sapiens
Database: Enrichr library CellMarker 2024
Set type: marker genes of a cell type
Resource: http://bio-bigdata.hrbmu.edu.cn/CellMarker/

Genes (63):
KRT8 CAV1 SDC1 XBP1 MUC1 PECAM1 CLDN4 ANPEP AGER SCGB3A2 MUC5AC KRT5 AGTR2 SFTPA1 KRT18 SFTPB MLF1 CDC20B AGTR1 TMSB4X SERPINB3 CP MUC4 CLDN18 VMO1
PRSS2 CD24 KRT19 VCAM1 CAPS CHGA SPRR2A TMC5 FOXI1 AQP4 ACE2 SFTPC IL6R TMEM190 FOXJ1 CDH1 CLIC6 THBD FABP5 CFTR TP63 ITGAE IFITM3 KRT7 SPRR3
TNIP3 NKX2-1 CLIC5 FOXN4 EPCAM CHST9 EFHC1 TPPP3 IL6ST MUC5B CYP2F1 OCLN IFIT1
